Organism: Rattus norvegicus
Source: Rat Genome Database disease ontology annotations
Evidence codes: IEP expression pattern; IMP mutant phenotype; ISO sequence orthology

Genes annotated directly (56):
- Cfi (complement factor I): IEP PMID:23727008
- Kcnq1 (potassium voltage-gated channel subfamily Q member 1): ISO from CTD PMID:16823764
- Tnf (tumor necrosis factor): IEP PMID:19051071
- Cdkn1a (cyclin-dependent kinase inhibitor 1A): ISO PMID:21187137
- Hspa1l (heat shock protein family A (Hsp70) member 1 like): ISO PMID:17009596
- Il6 (interleukin 6): IEP PMID:16429448
- Taok1 (TAO kinase 1): ISO from CTD PMID:23472202
- Kcnq4 (potassium voltage-gated channel subfamily Q member 4): ISO from CTD PMID:16823764
- Proc (protein C, inactivator of coagulation factors Va and VIIIa): treatment, ISO PMID:25108045
- Hif1a (hypoxia inducible factor 1 subunit alpha): treatment, ISO PMID:21787680
- Mir146b (microRNA 146b): ISO from CTD PMID:23472202
- Ccr2 (C-C motif chemokine receptor 2): ISO PMID:17075702
- Ccl2 (C-C motif chemokine ligand 2): ISO PMID:17081714
- Slc26a5 (solute carrier family 26 member 5): ISO PMID:24376553
- Mir331 (microRNA 331): ISO from CTD PMID:23472202
- Mir99b (microRNA 99b): ISO from CTD PMID:23472202
- Pon2 (paraoxonase 2): susceptibility, ISO PMID:23327886
- Nob1 (NIN1 (RPN12) binding protein 1 homolog): IEP PMID:21219967
- Mir183 (microRNA 183): ISO from CTD PMID:23472202
- Nr3c1 (nuclear receptor subfamily 3, group C, member 1): IEP PMID:31071644
- Mir107 (microRNA 107): ISO from CTD PMID:23472202
- Cntn1 (contactin 1): IEP PMID:22044737
- Hspa1b (heat shock protein family A (Hsp70) member 1B): ISO PMID:18813331
- Gad1 (glutamate decarboxylase 1): IEP PMID:22428005
- Mir381 (microRNA 381): ISO from CTD PMID:23472202
- Cdh23 (cadherin-related 23): ISO PMID:16598924
- Mmp7 (matrix metallopeptidase 7): ISO PMID:23100416
- Sell (selectin L): IEP PMID:22044737
- Gjb2 (gap junction protein, beta 2): IEP PMID:15224875
- Kcne1 (potassium voltage-gated channel subfamily E regulatory subunit 1): ISO from CTD PMID:16823764
- Sod2 (superoxide dismutase 2): susceptibility, ISO PMID:15345661; ISO PMID:20534900
- Mir190b (microRNA 190b): ISO from CTD PMID:23472202
- Gstt1 (glutathione S-transferase theta 1): susceptibility, ISO PMID:16535824
- Ptger4 (prostaglandin E receptor 4): resistance, ISO PMID:22198478
- Mir186 (microRNA 186): ISO from CTD PMID:23472202
- Sod1 (superoxide dismutase 1): severity, ISO PMID:10436316 | susceptibility, ISO PMID:19895330; ISO PMID:22931816
- Gap43 (growth associated protein 43): IEP PMID:22428005
- Gstm1 (glutathione S-transferase mu 1): susceptibility, ISO PMID:19643173
- Igf1 (insulin-like growth factor 1): ISO PMID:16585854
- Calb1 (calbindin 1): IEP PMID:22428005
- Mir130b (microRNA 130b): ISO from CTD PMID:23472202
- Src (SRC proto-oncogene, non-receptor tyrosine kinase): treatment, ISO PMID:21840347
- Bdnf (brain-derived neurotrophic factor): IEP PMID:17275194; ISO PMID:19925854; ISO PMID:22723694
- Gabra1 (gamma-aminobutyric acid type A receptor subunit alpha 1): IEP PMID:22428005
- Mir30e (microRNA 30e): ISO from CTD PMID:23472202
- Hspa1a (heat shock protein family A (Hsp70) member 1A): ISO PMID:17009596
- Mir532 (microRNA 532): ISO from CTD PMID:23472202
- Icam1 (intercellular adhesion molecule 1): IMP PMID:19213042
- Mir429 (microRNA 429): ISO from CTD PMID:23472202
- Arc (activity-regulated cytoskeleton-associated protein): IEP PMID:17275194
- Mir200c (microRNA 200c): ISO from CTD PMID:23472202
- Mir10a (microRNA 10a): ISO from CTD PMID:23472202
- Mir339 (microRNA 339): ISO from CTD PMID:23472202
- Mir30d (microRNA 30d): ISO from CTD PMID:23472202
- Ogg1 (8-oxoguanine DNA glycosylase): ISO from CTD PMID:24599382 | susceptibility, ISO PMID:24599382
- Cat (catalase): severity, ISO PMID:18212468 | susceptibility, ISO PMID:17567781 | treatment, ISO PMID:23179931

Shown not to apply (3):
- Gstm1 : no association, ISO PMID:16535824
- Cdh23 : no association, ISO PMID:16598924
- Gstt1 : no association, ISO PMID:15811702

Disease: Hearing Loss, Noise-Induced
Hearing loss due to exposure to explosive loud noise or chronic exposure to sound level greater than 85 dB. The hearing loss is often in the frequency range 4000-6000 hertz.
Identifier: DOID:9002910
Synonyms: Acoustic Trauma
Parent terms: is a sensorineural hearing loss
